microRNA set: sarcolemma (GO:0042383)
Species: Rattus norvegicus
Database: miEAA, GO Annotations indirect mature

microRNAs (19):
rno-miR-223-3p, rno-miR-133a-3p, rno-miR-124-3p, rno-miR-1-3p, rno-miR-543-5p, rno-miR-290, rno-miR-9a-3p, rno-miR-99a-5p, rno-miR-383-5p, rno-miR-30a-3p, rno-miR-151-5p, rno-miR-133b-3p, rno-miR-30e-5p, rno-miR-26b-5p, rno-miR-29c-3p, rno-miR-29a-3p, rno-miR-100-5p, rno-miR-29b-3p, rno-miR-99b-5p
